# RECOMBINANT HEPATOCYTE GROWTH FACTOR

Organism: Homo sapiens
Source: DGIdb

Targets (10):
- CDH17 (cadherin 17): NCI
- CDK2 (cyclin dependent kinase 2): NCI
- CYP2B6 (cytochrome P450 family 2 subfamily B member 6): NCI
- E2F1 (E2F transcription factor 1): NCI
- IGF2 (insulin like growth factor 2): NCI
- MYOD1 (myogenic differentiation 1): NCI
- PIK3CA (phosphatidylinositol-4,5-bisphosphate 3-kinase catalytic subunit alpha): NCI
- RAB5A (RAB5A, member RAS oncogene family): NCI
- SLC2A4 (solute carrier family 2 member 4): NCI
- SLPI (secretory leukocyte peptidase inhibitor): NCI
